Compound: CLOFOCTOL
Species: Homo sapiens
Database: Probes & Drugs

Targets (23):
- KMT2A (lysine methyltransferase 2A): biochemical pActivity 4.4
- USP2 (ubiquitin specific peptidase 2): biochemical pActivity 5.0
- MAPK1 (mitogen-activated protein kinase 1): biochemical pActivity 4.65
- TP53 (tumor protein p53): biochemical pActivity 4.55
- PTGS1 (prostaglandin-endoperoxide synthase 1): biochemical pActivity 5.06
- SLC6A4 (solute carrier family 6 member 4): biochemical pActivity 5.26
- DRD3 (dopamine receptor D3): biochemical pActivity 5.83
- PDE4A (phosphodiesterase 4A): biochemical pActivity 5.23
- ADORA3 (adenosine A3 receptor): biochemical pActivity 5.95
- PGR (progesterone receptor): biochemical pActivity 5.94
- AR (androgen receptor): biochemical pActivity 4.83
- CASP1 (caspase 1): biochemical pActivity 4.6
- PDE3A (phosphodiesterase 3A): biochemical pActivity 5.24
- OPRM1 (opioid receptor mu 1): biochemical pActivity 4.66
- CYP3A4 (cytochrome P450 family 3 subfamily A member 4): biochemical pActivity 4.6
- KCNH2 (potassium voltage-gated channel subfamily H member 2): biochemical pActivity 4.96
- RORC (RAR related orphan receptor C): biochemical pActivity 4.68
- DRD1 (dopamine receptor D1): biochemical pActivity 4.53
- MAPT (microtubule associated protein tau): biochemical pActivity 4.6
- SLC6A3 (solute carrier family 6 member 3): biochemical pActivity 5.45
- ESR1 (estrogen receptor 1): biochemical pActivity 5.07
- SLC6A2 (solute carrier family 6 member 2): biochemical pActivity 5.47
- MEN1 (menin 1): biochemical pActivity 4.9
